Ras protein signal transduction
Candida dubliniensis CD36, Gene Ontology annotations

An intracellular signaling cassette in which a small monomeric GTPase of the Ras subfamily relays a signal.

Identifier: GO:0007265
Synonyms: Ras mediated signal transduction
Parent terms: is a small GTPase-mediated signal transduction
Aspect: biological process
Evidence codes: IEA electronic annotation

Genes annotated directly (2):
- IRA2 (Ras GTPase activating protein): acts upstream of or within, IEA
- RAS1 (Ras family GTPase): acts upstream of or within, IEA
